EW-22
Homo sapiens, Enrichr library DepMap CRISPR GeneDependency CellLines 2023

Set type: genes whose CRISPR knockout reduces the fitness of a cancer cell line
Resource: https://depmap.org/

Genes (561):
AARD, ABHD17A, ABRAXAS1, ACSL3, ADAMTS3, ADH5, ADSS2, AK2, AK3, AKIRIN1, AKR1B15, AKTIP, AMBRA1, ANKRD11, ANKRD34B, ANKRD52, ANKRD65, ANP32E, AP1S2, AP2B1, APH1A, API5, ARHGAP11A, ARHGEF38, ARHGEF5,
ARID2, ARID4B, ARL1, ARMC10, ARMH3, ASH1L, ATAD2, ATG10, ATIC, ATMIN, ATP13A1, ATP1B3, ATP2C1, ATP5IF1, ATP5MC2, ATRX, AVPR1A, BARD1, BCL11B, BCL2L2, BMF, BNIP3, BOLA3, BRAT1, BRCA2,
BRD2, BRD7, BRIP1, C17orf58, C1orf122, C2orf78, C3orf38, C6orf89, C9orf78, CA5A, CACNB3, CACYBP, CADM4, CAMLG, CAND1, CBLL1, CBX1, CCDC47, CD3D, CDC25A, CDC42SE1, CDH11, CDKL3, CEACAM6, CENPP,
CENPX, CEP131, CEP295, CEPT1, CHCHD3, CHD8, CHTF18, CHTF8, CIRSR, CIT, CITED4, CKS2, CLK2, CLTCL1, CMIP, CNIH1, CNN2, CNPY2, COASY, COG2, COG4, COG6, COG7, COIL, COX19,
COXFA4, CPAMD8, CPD, CPLANE2, CROCC, CS, CTC1, CTDNEP1, CTXN1, CUL2, CWC25, CXADR, CXXC1, CYP4F2, DAP, DAXX, DDX19A, DEFB129, DENND10, DICER1, DLST, DNAJA1, DNAJC19, DPH1, DPY30,
DROSHA, DSCC1, DSTN, DUXA, EDC4, EEF1A1, EEFSEC, EHMT2, EIF3K, EIF3L, EIF4E2, EIF5B, ELAVL1, EMC1, ENDOG, ENO1, ENSA, EP300, EPC2, ETAA1, EXOC2, EXOC7, EXOC8, FAAP100, FAM168A,
FAM50A, FAM91A1, FANCI, FANCM, FAR2, FBLIM1, FCGR1A, FERMT2, FLI1, FLII, FOXM1, FOXO3B, FPGS, FURIN, GART, GCSH, GET4, GGT1, GLIPR1L1, GLRX3, GNA11, GNB1, GOT2, GP1BB, GPR176,
GPR20, GPSM3, GSDMA, GZMA, H1-2, H2AC25, H2AC7, H2AC8, H2BC26, H3-4, H3C1, H3C11, H3C4, H4C5, HAPLN2, HAPSTR1, HCFC1R1, HEXIM1, HJV, HK2, HNRNPF, HSBP1, HSF1, HUS1, HYDIN,
ICE2, IDI1, IGF1R, INHBE, INTS15, INTS4, IQGAP3, IREB2, IRS2, ITGB5, JMJD6, KAT2A, KDM1A, KDM3B, KDM8, KGD4, KIAA1143, KIAA2013, KIF14, KIF2A, KIFBP, KLF16, KLHL11, KMT2D, KNTC1,
KPNA4, KRT12, KRT8, KRTAP10-9, KRTAP13-3, KRTAP17-1, KRTAP19-6, KRTAP19-7, KRTAP21-1, KRTAP4-9, KRTAP5-3, KRTAP9-6, LARP7, LCE1F, LCE2C, LCE3A, LEMD3, LENEP, LENG1, LENG8, LIG1, LIN54, LLPH, LRIF1, LSM12,
MAEA, MAF1, MAFG, MAPK1IP1L, MBTD1, MBTPS2, MED10, MED15, MED19, MED7, MEIOC, METTL1, METTL15, METTL23, MICB, MIP, MMP23B, MPHOSPH6, MPPE1, MRE11, MRGPRX3, MRPL30, MTF1, MTHFD1, MTMR4,
MYB, MYBL2, MYG1, NAA30, NAA35, NACA2, NAF1, NAMPT, NDUFAF4, NDUFB6, NFE2L1, NFE2L3, NFKBIE, NFRKB, NIPBL, NMNAT1, NOSIP, NPB, NPEPPS, NPM1, NR0B1, NR2C2AP, NRBF2, NRDC, NSMCE1,
NSMCE2, NSMCE4A, NSUN4, NUDT16L1, NUDT17, NUP188, NUP35, NUP58, NXT1, OAZ1, ORC2, ORC3, OTUD5, P2RY6, PAN2, PARL, PARP1, PBX2, PCDHGB1, PCM1, PCNP, PCNX3, PDCD5, PDCD6IP, PDCL3,
PDE6G, PDS5A, PFAS, PFDN4, PHC1, PHF12, PHF6, PI4KB, PIGL, PIGW, PIK3CA, PIM2, PKLR, PLEKHM1, PNISR, PNKP, POLQ, POT1, POU2F1, PPA2, PPCS, PPP1CC, PPP3R1, PPP4R3A, PPP6R3,
PRDM10, PRDX2, PREX1, PRKRIP1, PRPF39, PRRC2A, PSTK, PTBP1, PTMS, PTTG1, RAB10, RAB1A, RAB7A, RABGEF1, RANBP1, RANBP3, RANBP9, RAP1A, RBM10, RBM15, RBM27, RBM4B, RBSN, REST, REV1,
REV3L, RFC1, RFK, RFWD3, RGL4, RGP1, RGS13, RHBDF1, RHOA, RHOC, RHOF, RICTOR, RLIM, RNASEH2A, RNASEH2C, RNASEK, RNF168, RP9, RPIA, RPL13A, RPL15, RPL21, RPL23A, RPL35A, RPL36A,
RPL6, RPL7L1, RPS10, RPS2, RPSA, RRN3, RSPH9, RSRC2, SAFB, SAP130, SAR1A, SCAF1, SCAF11, SCG5, SCNM1, SCYL1, SCYL3, SDF2L1, SDHAF2, SEC62, SELENOH, SERINC4, SET, SETD5, SETDB1,
SFR1, SFTA2, SHLD2, SLC25A1, SLC25A18, SLC25A33, SLC25A38, SLC25A41, SLC25A5, SLC25A51, SLC2A1, SLC38A2, SLIRP, SLMAP, SLX9, SMAD4, SMARCA4, SMARCC1, SMARCD1, SMCHD1, SMG1, SMG8, SMIM3, SMS, SMURF2,
SNRPD3, SNTA1, SOWAHC, SOX2, SPAG5, SPCS1, SPECC1L, SPRR1A, SPRR1B, SPTSSA, SREK1, SRRD, SRRM2, SSBP3, SSX3, SSX5, STAG1, STARD7, STK3, STN1, STRADB, STT3A, STUB1, SUMO2, SUPT20H,
SURF4, SUZ12, SVBP, TACC3, TADA2A, TADA2B, TADA3, TAF1D, TAFAZZIN, TAGLN2, TAX1BP3, TBX1, TCERG1, TEKT4, TEN1, TFG, THAP3, THOC6, TKT, TMEM165, TMEM167A, TMEM41B, TMX2, TNFRSF8, TOR2A,
TOX4, TRAM1L1, TRAPPC13, TRAPPC2L, TRIM72, TRIP13, TSC2, TUBG2, TWF1, TXNDC9, TXNRD1, UBAP2L, UBC, UBE2H, UBE2J2, UBE2T, UBE2V1, UBE2Z, UBR5, UCHL5, UFM1, UMPS, UNC50, UQCR11, UQCRB,
USE1, VCF2, VPS52, VPS53, VPS54, VTI1B, WAC, WARS2, WDR26, WDR36, WDR70, WDR73, WHAMM, WSB2, XAGE3, XRCC2, YEATS2, YIPF3, YPEL1, YPEL3, YWHAZ, ZC3H13, ZC3H3, ZEB2, ZFC3H1,
ZFX, ZMYND8, ZNF143, ZNF217, ZNF285, ZNF479, ZNF658, ZNF710, ZNHIT1, ZRANB2, ZZZ3
